Organism: Saccharomyces cerevisiae S288C
Source: Gene Ontology annotations
Aspect: molecular function
Evidence codes: IDA direct assay; IEA electronic annotation

Genes annotated directly (1):
- VIP1 (inositol polyphosphate kinase VIP1): enables, IDA PMID:31436531; IEA

GO term: inositol-1-diphosphate-2,3,4,5,6-pentakisphosphate diphosphatase activity
Catalysis of the reaction: 1-diphospho-1D-myo-inositol 2,3,4,5,6-pentakisphosphate + H2O = 1D-myo-inositol 1,2,3,4,5,6-hexakisphosphate + phosphate + 2 H+.
Identifier: GO:0052843
Synonyms: inositol 1-diphosphate 2,3,4,5,6-pentakisphosphate 1-diphosphatase activity; inositol 1-pyrophosphate 2,3,4,5,6-pentakisphosphate 1-pyrophosphatase activity
Parent terms: is a inositol diphosphate pentakisphosphate diphosphatase activity
